Transcription factor: ZNF490 (zinc finger protein 490)
Species: Homo sapiens
Database: TransmiR v3, ChIP-seq

Level 1: binding at a predicted promoter (5):
hsa-mir-12136, hsa-mir-7-3, hsa-mir-4485, hsa-mir-6779, hsa-mir-4793
